# developmental and epileptic encephalopathy 82

Organism: Drosophila melanogaster
Source: Alliance of Genome Resources disease annotations
Evidence codes: IEA electronic annotation

A developmental and epileptic encephalopathy characterized by onset of seizures in the first year of life, hypotonia, feeding difficulties, severely impaired intellectual development, and global developmental delay that has material basis in homozygous or compound heterozygous mutation in the GOT2 gene on chromosome 16q21.

Associated genes (1):
- Got2 (Glutamate oxaloacetate transaminase 2): implicated via orthology, IEA based on GOT2 (Hsa), got2a (Dre)

Identifier: DOID:0080715
Synonyms: DEE82; deficiency of mitochondrial glutamate oxaloacetate transaminase; early infantile epileptic encephalopathy 82; EIEE82; GOT2 deficiency; GOT2-RELATED CONDITION
Parent terms: is a early infantile epileptic encephalopathy; is a autosomal recessive disease; is a developmental and epileptic encephalopathy
